Monocyte, Prostate
Mus musculus, CellMarker 2.0

Cell Ontology: CL:0000576
Papers: Regenerative potential of prostate luminal cells revealed by single-cell analysis. Science (New York, N.Y.) 2020 (PMID 32355025)
Tissue: Prostate
Condition: normal

Marker genes (2):
- Cd14 (CD14 antigen): experiment (PMID 32355025)
- Iba1 (induction of brown adipocytes 1): experiment (PMID 32355025)
